Gene set: lysosomal protein catabolic process (GO:1905146)
Species: Drosophila melanogaster
Database: FlyEnrichr library GO Biological Process GeneRIF Predicted zscore
Set type: genes predicted for the term from their co-expression with genes already linked to it

Genes (19):
Acn, Brf, Cep135, CtBP, glo, gro, Lam, pnut, pod1, Psn, ptc, Rho1, shg, Src42A, su(f), Tollo, wls, Wnt5, XNP
